# negative regulation of interleukin-6 production (GO:0032715)

Organism: Mus musculus
Source: miEAA, GO Annotations mature

microRNAs (7):
mmu-miR-195a-5p, mmu-miR-467b-5p, mmu-miR-350-3p, mmu-miR-26a-5p, mmu-miR-155-5p, mmu-miR-181a-5p, mmu-miR-487b-3p
